GO term: cellular response to fibroblast growth factor stimulus
Species: Rattus norvegicus
Database: Gene Ontology annotations
Description: Any process that results in a change in state or activity of a cell (in terms of movement, secretion, enzyme production, gene expression, etc.) as a result of an fibroblast growth factor stimulus.
Identifier: GO:0044344
Synonyms: cellular response to FGF stimulus
Parent terms: is a cellular response to growth factor stimulus; is a response to fibroblast growth factor
Child terms with annotated genes: fibroblast growth factor receptor signaling pathway (49); cell chemotaxis to fibroblast growth factor (1)
Aspect: biological process
Evidence codes: IBA biological aspect of ancestor; IDA direct assay; IEA electronic annotation; IEP expression pattern; IMP mutant phenotype; ISO sequence orthology; ISS sequence or structural similarity

Genes annotated directly (35):
- Vim (vimentin): involved in, IEP PMID:15195687
- Ctnnb1 (catenin beta 1): involved in, IEP PMID:12095987
- Gclm (glutamate cysteine ligase, modifier subunit): involved in, IEP PMID:18042181
- Snca (synuclein alpha): involved in, IEP PMID:12562524
- Ext2 (exostosin glycosyltransferase 2): acts upstream of or within, ISO
- Postn (periostin): involved in, IEP PMID:16325820
- Zfp36 (zinc finger protein 36): involved in, ISS; ISO
- Ptpn1 (protein tyrosine phosphatase, non-receptor type 1): involved in, IEP PMID:15271661
- Snai2 (snail family transcriptional repressor 2): involved in, IEP PMID:9182671
- Myc (MYC proto-oncogene, bHLH transcription factor): involved in, IEP PMID:7524476
- Serpine1 (serpin family E member 1): involved in, IEP PMID:10615432
- Cps1 (carbamoyl-phosphate synthase 1): involved in, IEP PMID:12832696
- Cdc5l (cell division cycle 5-like): involved in, IEP PMID:11694351
- Zfp36l1 (zinc finger protein 36, C3H type-like 1): involved in, ISS; ISO
- Hsd3b1 (hydroxy-delta-5-steroid dehydrogenase, 3 beta- and steroid delta-isomerase 1): involved in, IEP PMID:17494997
- Hyal2 (hyaluronidase 2): involved in, ISS; ISO
- Iqgap1 (IQ motif containing GTPase activating protein 1): involved in, IEA; ISO
- Star (steroidogenic acute regulatory protein): involved in, IEP PMID:17494997; IEP PMID:19814654
- Gclc (glutamate-cysteine ligase, catalytic subunit): involved in, IEP PMID:18042181
- Kdm5b (lysine demethylase 5B): involved in, IEP PMID:24142921
- Ext1 (exostosin glycosyltransferase 1): acts upstream of or within, ISO
- Fgfr2 (fibroblast growth factor receptor 2): involved in, IMP PMID:28981091; IEP PMID:9373031
- Lhx1 (LIM homeobox 1): involved in, IEP PMID:9496787
- Zfp36l2 (zinc finger protein 36, C3H type-like 2): involved in, IEA; ISO
- Runx2 (RUNX family transcription factor 2): involved in, IEP PMID:12403780
- Col1a1 (collagen type I alpha 1 chain): involved in, IEP PMID:16972247
- Eln (elastin): involved in, IEP PMID:11967999
- Vegfa (vascular endothelial growth factor A): involved in, IEP PMID:18617696
- Mir339 (microRNA 339): involved in, IDA (occurs in smooth muscle cell of the pulmonary artery) PMID:28947594
- Dstyk (dual serine/threonine and tyrosine protein kinase): involved in, ISS; IBA; ISO
- Cyp11a1 (cytochrome P450, family 11, subfamily a, polypeptide 1): involved in, IEP PMID:17494997
- Rasa1 (RAS p21 protein activator 1): involved in, IEP PMID:15530650
- Pax6 (paired box 6): involved in, IEP PMID:18189319
- Pdgfra (platelet derived growth factor receptor alpha): involved in, IEP PMID:14593115
- Cyp19a1 (cytochrome P450, family 19, subfamily a, polypeptide 1): involved in, IEP PMID:20434519

Genes annotated directly: involved in, ISO (12):
Hyal1 Egr3 Cripto Ccl5 Nr4a1 Itgb1bp1 Ccl2 Dll4 Cd44 Tbx1 Fgfr1 Ndnf

Further genes annotated to more specific terms (46):
- Fgf19 (fibroblast growth factor 19)
- Fgfr4 (fibroblast growth factor receptor 4)
- Enpp1 (ectonucleotide pyrophosphatase/phosphodiesterase 1)
- Ptpn11 (protein tyrosine phosphatase, non-receptor type 11)
- Fgf1 (fibroblast growth factor 1)
- Flrt3 (fibronectin leucine rich transmembrane protein 3)
- Fgf4 (fibroblast growth factor 4)
- Tbx2 (T-box transcription factor 2)
- Ift80 (intraflagellar transport 80)
- Fgf3 (fibroblast growth factor 3)
- Ccn2 (cellular communication network factor 2)
- Fgfr3 (fibroblast growth factor receptor 3)
- Flrt1 (fibronectin leucine rich transmembrane protein 1)
- Frs3 (fibroblast growth factor receptor substrate 3)
- Fgf23 (fibroblast growth factor 23)
- Trim71 (tripartite motif containing 71)
- Flrt2 (fibronectin leucine rich transmembrane protein 2)
- Kif16b (kinesin family member 16B)
- Fgf20 (fibroblast growth factor 20)
- Klb (klotho beta)
- Chrd (chordin)
- Fgf8 (fibroblast growth factor 8)
- Fgf10 (fibroblast growth factor 10)
- Fgf18 (fibroblast growth factor 18)
- Fgf21 (fibroblast growth factor 21)
- Rab14 (RAB14, member RAS oncogene family)
- Grb2 (growth factor receptor bound protein 2)
- Frs2 (fibroblast growth factor receptor substrate 2)
- Fgfrl1 (fibroblast growth factor receptor-like 1)
- Fgf17 (fibroblast growth factor 17)
- Fgf6 (fibroblast growth factor 6)
- Kl (Klotho)
- Cep57 (centrosomal protein 57)
- Cxcl13 (C-X-C motif chemokine ligand 13)
- Fgf7 (fibroblast growth factor 7)
- Shcbp1 (SHC binding and spindle associated 1)
- Fat4 (FAT atypical cadherin 4)
- Fgf16 (fibroblast growth factor 16)
- Rhod (ras homolog family member D)
- Sos1 (SOS Ras/Rac guanine nucleotide exchange factor 1)
- Nog (noggin)
- Crkl (CRK like proto-oncogene, adaptor protein)
- Ndst1 (N-deacetylase and N-sulfotransferase 1)
- Fgf9 (fibroblast growth factor 9)
- Fgf5 (fibroblast growth factor 5)
- Fgf2 (fibroblast growth factor 2)
